Organism: Mus musculus
Source: Gene Ontology annotations
Aspect: biological process
Evidence codes: IBA biological aspect of ancestor; IEA electronic annotation; IMP mutant phenotype; ISA sequence alignment

Genes annotated directly (3):
- Gpd2 (glycerol phosphate dehydrogenase 2, mitochondrial): involved in, IMP PMID:9974390; IBA; IEA
- Slc37a2: acts upstream of or within, ISA PMID:11112347
- Gpd1: acts upstream of or within, IMP (occurs in skeletal muscle tissue) PMID:11147825 | involved in, IMP PMID:25603051

GO term: glycerol-3-phosphate shuttle
The process of transferring reducing equivalents from NADH in the cytosol into the mitochondria via glycerol-3-phosphate. Cytosolic glycerol-3-phosphate dehydrogenase uses NADH to convert dihydroxyacetone phosphate (DHAP) to glycerol-3-phosphate (G3P) in the cytosol; G3P then diffuses into the mitochondria where mitochondrial glycerol-3-phosphate dehydrogenase uses FAD to convert G3P back to DHAP; the electrons on the reduced FADH2 are then available for use in the electron transport chain, and DHAP returns to the cytosol to complete the cycle.
Identifier: GO:0006127
Synonyms: glycerol phosphate shuttle; glycerophosphate shuttle
Parent terms: is a NAD+ metabolic process
